Organism: Homo sapiens
Source: Harmonizome dataset GWAS Catalog SNP-Phenotype Associations
Set type: phenotype
Association: gene-phenotype associations by manual GWAS curation
Measurement: genetic association by data aggregation from genome-wide association and other genetic association studies

Genes (48):
HLA-DQA1, CCHCR1, IL23R, OTUD3, FCGR2A, CARD9, NR5A2, APEH, GNA12, PUS10, NXPE1, INAVA, IL10, LINC00598, NFKB1, DAP, TNFSF15, GATD3, LSP1, RNF186, ITGAL, CCNY, PITX1-AS1, PTGIR, SLC39A11,
LOC100996583, MST1, PARK7, BSN, MAML2, PROCR, CHP1, GSDMB, PLCL1, ZFP90, IL17REL, IL7R, MROH3P, PTPRC, IL26, ADAD1, HDAC9, CIITA, BTNL2, LINC00243, SATB2, LAMB1, CACNA2D1

Gene list: Ulcerative colitis
A colitis that is predominantly confined to the mucosa located_in colon and includes characteristic ulcers, or open sores. (Human Disease Ontology, DOID_8577)
Link: https://www.ebi.ac.uk/gwas/search?query=Ulcerative colitis
